Set: oral squamous cell carcinoma cell
Species: Homo sapiens
Database: Harmonizome dataset TISSUES Text-mining Tissue Protein Expression Evidence Scores
Set type: tissue
Association: protein-tissue associations from automated text-mining of biomedical literature
Measurement: association by text-mining

Genes (295):
LTO1, SENP5, FAM168A, CA9, MMP2, STK32B, TP53, PRTFDC1, CDKN2A, CCND1, UMPS, EGFR, AKT1, CDH1, LRP12, S100A14, BIRC5, MMP9, SERPINB12, ARID2, LDOC1, CAP2, BTBD7, PYM1, DPYD,
DNAJB11, CAB39L, PPIP5K1, CASP3, TPD52L2, MIR31, SERPINB3, SKP2, BIRC2, UNC13C, SERPINB13, MIA3, DSG2, CDC25C, IFIT2, SERPINB11, MIA2, STAT3, PDPN, SSR1, CIB2, G3BP1, RPLP0, EGFL7, CAP1,
TYMS, HSBP1, B3GNT3, ATP6V1C1, ITGA3, TSEN54, CD6, CBX2, DEFB1, BAX, GALNT2, BCL2L1, SCUBE2, P4HA2, APP, PAIP2, VEGFC, TBX1, BIRC3, CCNB1, CTNNAL1, AHSA1, MIR146A, UFD1, TPCN2,
BAG3, LIN7C, HIF1A, RBMX, MIR363, MAP1LC3B, PABPN1, CASP8, MYEOV, DDX3X, ITPKA, FSCN3, CDH3, MMP3, RAB1A, FSCN2, HECA, SERPINB4, SEC62, EIF3E, CASP9, VEGFA, DSG1, CSMD1, CSGALNACT1,
PTEN, MIR222, TRIP6, OAS2, FADD, LRP1B, GRHL2, TNC, RASSF2, MIR197, RECQL, RNF19B, REG4, KIF4A, PA2G4, FN1, ABCB5, SP1, CCNK, GPRC5A, TEP1, MTOR, TKTL1, MIR212, MIRLET7D,
HRAS, MMP7, BEX2, FAT1, HNRNPK, ANXA5, THBS2, BEX1, NDUFA13, ST14, SIRT3, ENDOG, DSP, SERPINB7, MICA, FAM3B, MOCS2, CTHRC1, ATM, TPP2, PSMD10, FGF3, SUGP1, ODF1, TGM3,
HMGN2, ERBB2, MIR21, PTPRA, E2F6, CHEK1, RECQL4, GSTP1, CXCR4, PPFIA1, CXCL12, CD44, ALDH18A1, CDK6, PARP1, RAD17, SIAH2, FSCN1, MIR25, RALB, CDKN1B, SERPINB2, ANO1, MAP2K6, CDH2,
HNRNPD, DEFB104B, DPYS, FERMT1, FGF4, MTNR1A, FGFBP1, MIR27B, NRP1, MIR19A, CD82, MIR137, MT1X, CXCL8, MMP1, SHANK2, PAK4, TNFSF10, CLDN1, CNTNAP2, MIR100, GBP1, TLN1, GSTM1, ABCE1,
MMP28, AXIN1, HOXD10, ROBO3, CD9, MMP8, TIMP2, TNFRSF11B, HOXD11, ZNF135, HES2, CCN1, CYP2R1, KMT2B, SMURF2, TPX2, TWIST1, JUN, HDAC9, XRCC1, GIT1, EPS8, KSR1, CELF1, WNT5B,
PKP1, HSP90AA1, MIA, ADAM10, MIR214, CHFR, TPD52, IVL, CTNNB1, MYBL1, ELAVL1, ING1, TGFB1, IFI16, SFRP5, DEFB103B, JUP, BCL2L11, KCNC4, RUNX3, PRDX4, CDK2, S100A2, LGALS7B, MIRLET7B,
PROM1, MYL3, CRNN, CXCR5, PMS1, PXN, KLRK1, FUT6, CDK4, OAS1, HMMR, AIM2, TRPM3, CTTN, XIAP, FANCC, MMP14, MDK, MIR203A, ZFPM2, BIRC7, CCN4, RBL2, KLK5, PPP1R15A,
USP9X, YAP1, ATF3, SPINT1, CXCL13, NDRG2, CDC73, ALDOA, S100A8, NRAS, RIPK2, ADGRE5, ILK, GSTT4, NFATC3, GSTT1, FANCA, EPCAM, TRPC6, DSC2
